Set: adherens junction
Species: Homo sapiens
Database: Harmonizome dataset COMPARTMENTS Text-mining Protein Localization Evidence Scores
Description: A cell junction at which anchoring proteins (cadherins or integrins) extend through the plasma membrane and are attached to actin filaments. (Gene Ontology, GO_0005912)
Set type: cellular component
Association: protein-cellular component associations from automated text-mining of biomedical literature
Measurement: association by text-mining

Genes (848):
PXN, VCL, SRC, FN1, CDH1, PTK2, CDH5, AKT1, RAC1, RAC3, CTNND1, PTK2B, ZYX, ILK, CDH2, BCAR1, TJP1, CDC42, NECTIN1, CRK, CTNNB1, AFDN, JUP, TNS1, SEBOX,
OCLN, ITGB1, PTPN11, PTPN12, VASP, SDC4, FERMT1, CSK, FYN, GRB2, MMP2, ITGB6, DSP, CTTN, PTPRD, ITGB7, FERMT2, ITGB8, TLN1, GIT1, ITGB4, DLC1, EGFR, MMP9, ITGB3,
ARHGAP35, PTEN, GRB7, DNM2, PARVA, PTPN3, ITGB2, NEDD9, PALS1, JUN, MSN, TRIP6, EZR, RDX, PAK1, GRP, TNS2, TNC, CLDN7, VEGFA, TJP2, ITGA5, CAV1, CLDN1, CRB1,
TNS4, PARVB, ARHGEF7, MAPK3, TGFB1, MET, BCAR3, PLAU, GJA1, GIT2, CRKL, CD44, PKN1, EPHA2, NECTIN2, RB1CC1, THBS1, DSG2, CGN, LPP, DOCK1, SPP1, CLDN5, CLMP, ITGAV,
LHX3, CTNND2, RAPGEF1, MYLK, CCND1, ARHGAP1, ROCK1, KDR, MBTPS1, HGF, IQGAP1, PTPN1, CASP3, ERBB2, PALLD, LPXN, TIAM1, VAV2, LASP1, ZHX2, PKP2, STARD13, SAR1A, IGF1, RAC2,
PARD6A, ARVCF, DMD, CBL, STAT3, SORBS1, RHOB, RAP2B, FGF2, ARF3, RAB1B, FERMT3, LYN, LIMS2, MAPK8, ARHGAP18, PLEKHA7, VEZT, LIMS3, MTOR, MAPK14, FLNA, TP53, CXCL12, HRAS,
PKP4, PGM5, ICAM1, ACTN4, CIB1, LAMB2, CDH11, RASA1, PTS, PFN1, IGF1R, ROCK1P1, ASAP1, VCAM1, PKD1, DSG1, ZFYVE21, PATJ, EFNA1, NECTIN4, CTNNA1, HNF4A, DSC2, NCK2, GRPR,
JAK2, TJP3, PSMC6, F11R, MAPK1, ITGA6, PFN2, TNF, SYK, PVR, PLEK, TNS3, PARVG, NEXN, RACK1, ESAM, MAPK11, CLDN3, ITGA3, FLT4, PFN4, CDKN2A, GSN, ITGA2, TGM2,
DSG3, CCN2, ALB, TPM1, NF2, CRB3, AJUBA, ITGA7, IRS1, ITGA4, IBSP, SHB, LIMA1, SDC1, FLT1, KLF8, LEF1, YES1, ITGA2B, AJAP1, FOS, ZNF384, LIN7C, SMAD2, FSCN1,
TLN2, APBB1IP, LRPAP1, ROCK2, F2R, FGF1, CALR, ARHGDIA, GSTA1, ARF6, RND3, ESR1, CDK20, NOTCH1, SLC25A16, ARHGEF28, EPB41, NOS3, WASL, PLG, ITGB1BP1, MGAT5, DSC3, CLDN4, ANGPT1,
MMP14, GSTA3, LIMS1, GSTA4, GSTA2, NPHP1, CD151, PKP1, RSU1, INPPL1, BGLAP, TES, LIMK1, ARHGEF6, CCDC85A, CDKN1A, LMO7, INS, CAST, MMP7, TM4SF5, UTRN, GRB14, RPS6KB1, GSK3B,
EDN1, NRAS, VAV1, RRAS, TIMP2, CCKBR, FLNC, DAG1, KNG1, SMAD3, SORBS2, CD9, CALD1, FMN1, APC, ACTB, CCN1, RUNX2, MPDZ, ERBB3, EFS, ACTG1, GRHL2, ASAP2, ALPG,
SDC2, ALPL, MARK2, ALPP, MARCKS, ANGPT2, SRF, RAP1A, ANK1, NEBL, TYRO3, NRP1, PLCG1, KRAS, AXIN1, MMP1, ARHGAP31, CRB2, LCK, GAST, MMP13, PPFIA1, MYOC, PAK2, CD2AP,
SSX2IP, FOCAD, WNT5A, TESK1, FHL2, ANXA2, INSR, CCN3, EPHB4, MAP4K5, RHOJ, SYNM, EGFL6, PTPRB, LIM2, COL22A1, PI3, EPS8, ACTA1, CAPN2, CXCR4, TIMP1, PTGS2, MYLK3, MMP3,
JAM3, ABCF2, MYL2, B3GNT6, CFL1, SPARC, ACTN1, PRKD3, ZER1, NTN1, BMX, RTCB, CTNNA3, WNT1, FGFR2, CELSR1, STARD8, IL1B, WAS, STK4, XIRP2, NEB, WNT2, GRB10, PRP4K,
ABL1, PARD3, EPHB2, EPHA1, HECTD1, PARP1, PKP3, TLK1, RTKN, ITGA1, NET1, SIPA1L3, PTPRH, CD82, SRCIN1, MYOCD, SDCBP, FHL1, GP6, MAPK9, ITGB5, LOX, TTC9, S100A4, SOS1,
MARVELD2, ISL1, NPS, MIR197, COL18A1, ARAP2, RAPGEF3, HSP90AA1, RAB13, CXCL8, WNT3A, RET, ANKRD28, TGFB1I1, PTPN14, BMP2, RASSF8, MYL12A, PODXL, DIXDC1, EGFL7, ANXA5, ADAM15, FLNB, NEO1,
LIMD1, LGALS3, HNRNPU, MUC4, LIN7A, TMSB4X, SIRPA, CCR1, PLCG2, CASP8, PLS1, FBN1, ATG13, SEMA3A, ITGA8, RECK, CD47, EPHA4, NGF, SLC12A4, WTIP, RAP1B, PIK3CA, PDCD10, TTN,
EVL, THY1, XIRP1, PHACTR4, LAMA5, PACSIN2, UBE3A, NPHS1, RABL3, S1PR2, DES, AR, FGR, TGFB3, MIR223, NELL1, PDGFB, RAVER1, PERP, MCF2, EFNB3, PEPD, STK25, RHOA, DAP,
CALM3, CALM2, CALM1, ULK1, COL1A1, MACF1, CLASP2, GFAP, PTPRT, PSEN1, MAPK7, TMEM204, XIAP, BSG, MAP2K1, PRKN, HCK, RAPH1, MGAT3, B4GALT3, B4GALT2, PTPRN2, NUMB, ITGB1BP2, RHOBTB2,
DDR1, PPP2CA, NRP2, CLDN20, ARHGEF12, ARHGEF2, KCNG2, COL13A1, CDH6, LGI3, ADAM12, MIR95, CLDN19, MICALL2, CCDC85C, PAK4, NOX1, PPP1CA, ADAM10, PPP1R12A, GUK1, MDM2, CDK4, TYK2, DCC,
SVIL, CD34, SCARA5, DYRK1A, MYO7A, BIRC5, TNK2, ARHGAP10, NOX4, AXL, SELE, SERPINE1, AREG, CLDN11, CCR5, VSIG1, PGR, TRPM7, SFRP4, CCL2, PTPRJ, PPP6C, PPP3CC, CDK2, PKD1P6,
LAMA2, DLG1, NIBAN2, DCN, MERTK, MPP3, SEMA3E, PTPA, BST1, PPP5C, PDGFRB, PPP2CB, FSCN3, IL32, CDK5, INPP5D, LOXL2, CSPG4, HBEGF, PLK4, S1PR1, NES, STRADA, VWF, PIK3CG,
VANGL2, CDCP1, PTPRS, CLDN14, EPHA3, MYOM1, ENPP2, FSCN2, PTPRM, BCL2L1, EPHB3, PTGER2, PPP3CB, HAS2, PPEF1, CDH4, FES, BAX, EFNB2, MARK3, NFKBIA, LPAR2, IRS2, DAB2, MIR15B,
RPSA, RIPK1, FZD4, TGM1, PPP3CA, FBLIM1, MYCN, LAMA3, TMIGD2, VCAN, AKAP12, SHH, PPP1CB, CPNE3, FRMD5, DCHS1, FGFR3, GALNT6, ANKRD13A, RHOU, PCNA, SKAP2, ANGPTL4, HRG, ARHGAP30,
ID2, ACTR2, TENM4, ARHGAP24, PPP1CC, SLK, ITGAM, NUMBL, IVL, AKT2, EPHA5, GRAP2, CXCR1, ARAP3, IL6, PF4, PDLIM2, AXIN2, EDNRB, GABRB1, PLAT, COL6A3, PTPRF, STK11, KLHL11,
CRIP2, SLAMF1, RALA, RHOD, KRT8, MAP2K7, CCNB1, SEMA3B, LAYN, SFTPA2, GPR52, AMER2, DNAH8, BHLHE22, CTHRC1, TNXA, ERBB4, TNXB, FZD3, HBA1, TBX1, NTN4, RB1, COL3A1, ARF1,
ARF5, PPP4C, HBA2, POSTN, DSC1, ROBO1, ARHGAP11A, MIR203A, NCKIPSD, AMOT, BMP4, TMOD4, ACTR3, NHSL1, MMP12, NUDT16L1, NHSL2, EPHA7, HIF1A, MARCHF7, CDH3, CAMSAP3, C4B, EXTL1, YOD1,
PTP4A1, GNA12, DUX4L4, DUX4L9, ASB2, CLDN12, AIPL1, SETD7, TEP1, TMEM43, ECT2, ELL, SHROOM3, CLDN10, TECTA, KIFC3, VILL, RPGRIP1, TNKS2, ARHGAP5, VPS16, PIK3R1, ANKK1, BASP1, MKX,
ACHE, FTL, FTH1, CCL8, PDE4D, ADGRV1, WIPF2, GUCY2D, CIB2, GAS2, SLC16A1, GPC1, PCDH15, ETV4, VAMP5, CHCHD2, EIF4EBP1, CASP6, PLXNC1, TIAM2, EIF4E, TESK2, THSD7A, DMTF1, LCP2,
FBLN2, LDB3, FBLN7, CCN4, SLC16A11, CAPNS1, PLEKHH2, PNMA6A, RALGAPA1, CDKN1B, TRIM15, DMPK, MYH7B, ZDHHC1, ETS1, CCL4, EPHB1, AMER3, ATG101, LAX1, CSRP2, ARFGEF2, PIK3R3, B4GALNT3, PNPLA5,
LDB2, MIR21, PAG1, KCNH1, SPDEF, ALOX5AP, PPFIA2, CAV2, FRK, FGF7, JAK1, COL5A2, SH2D3C, PNCK, TSC2, PLXND1, LPAR6, MYOT, SRRM1, ATP5MC3, SGCD, MYOZ1, DUX4L8, AKR1C4, SNX5,
ATP2A1, PPP1R9B, RRAS2, TNMD, COL6A2, SNTA1, COMP, COL14A1, GJB6, SGCB, PRG4, THBS4, MATN3, SCX, SSPN, S100B, SV2B, GLB1, LHB, SPRY1, SLC25A4, CLTC, IPO7, TGFBI, GAD2,
CAV3, F8, COL6A1, AGAP2, CRX, DST, MYH1, FGF8, CHAT, PGM1, SURF1, CDH23, BCHE, ADRA1D, MYH2, MYO1B, MYOM2, DLL4, MYOD1, RASD1, SPTLC1, PTPRU, PABPN1
